splenic disease
Rattus norvegicus, Rat Genome Database disease ontology annotations

Diseases involving the SPLEEN.

Identifier: DOID:2529
Synonyms: dyssplenism; spleen disease; splenic diseases
Parent terms: is a lymphatic system disease
Child terms with annotated genes: visceral heterotaxy (54); hypersplenism (1); Splenic Neoplasms (3); hepatosplenic schistosomiasis (5); visceral leishmaniasis (34)
Evidence codes: ISO sequence orthology

Genes annotated directly (5):
- Ahr (aryl hydrocarbon receptor): ISO from CTD PMID:20961953
- Apc (APC regulator of WNT signaling pathway): ISO from CTD PMID:35362542
- Cyp1a2 (cytochrome P450, family 1, subfamily a, polypeptide 2): ISO from CTD PMID:20961953
- Fas (Fas cell surface death receptor): ISO from CTD PMID:38555047
- Tlx1 (T-cell leukemia, homeobox 1): ISO from CTD PMID:7908720

Further genes annotated to more specific terms (96):
Acvr2b, Aicda, Anks6, Ap1b1, Bicc1, Cc2d2a, Ccdc39, Ccl4, Ccr2, Ccr3, Ccr5, Cd163, Cd209a, Cd40, Cd40lg, Cd79b, Cep290, Cfap45, Cfap52, Cfap53, Cfap61, Cfc1, Cirop, Ciroz, Clec4m,
Cplane2, Creld1, Cripto, Crp, Csf2, Cxcl10, Dand5, Daw1, Dema1, Dnaaf1, Dnaaf3, Dnah11, Dnah2, Dnah5, Dnah7, Dnai1, Drc1, Flna, Foxh1, Gdf1, Hmox1, Hras, Ifng, Ift74, Il10,
Il10ra, Il18, Il1b, Il27, Il2rb, Il6, Irf5, Krt18, Lta, Ltb, Lurap1l, Mbl2, Megf8, Mir146a, Mir155, Mir21, Mmp21, Mns1, Nfe2l2, Nme7, Nodal, Nphp3, Odad2, Pcsk5, Piezo2,
Pik3cd, Pkd1l1, Psme4, Rab23, Ramp2, Rfx3, Rnf128, RT1-Ba, RT1-Db1, Serpinf1, Slc11a1, Slit2, Smc6, Stat4, Taok1, Tbc1d32, Tlr2, Tmem67, Tnf, Usp11, Zic3
